Organism: Homo sapiens
Source: Human Phenotype Ontology gene annotations

Genes with this phenotype in their diseases (4):
- SYT1 (synaptotagmin 1): Infantile hypotonia-oculomotor anomalies-hyperkinetic movements-developmental delay syndrome (ORPHA:522077, occasional)
- EIF2AK2 (eukaryotic translation initiation factor 2 alpha kinase 2): leukoencephalopathy, developmental delay, and episodic neurologic regression syndrome (OMIM:618877, 1/9)
- PDE10A (phosphodiesterase 10A): infantile-onset generalized dyskinesia with orofacial involvement (OMIM:616921); Infantile-onset generalized dyskinesia with orofacial involvement (ORPHA:494526, occasional)
- MRM2 (mitochondrial rRNA methyltransferase 2): mitochondrial DNA depletion syndrome 17 (OMIM:618567, 1/1)

Genes in whose patients this phenotype was looked for and not seen (1):
- PPFIA3 (PPFI scaffold protein A3): PPFIA3-related neurodevelopmental disorder (OMIM:621122, 0/6)

Phenotype: Hemiballismus
Hemiballismus is a rare movement disorder that is caused primarily by damage to various areas in the basal ganglia. Hemiballismus is usually characterized by involuntary flinging motions of the extremities. The movements are often violent and have wide amplitudes of motion. They are continuous and random and can involve proximal and/or distal muscles on one side of the body, while some cases even include the facial muscles. The more a patient is active, the more the movements increase. With relaxation comes a decrease in movements.
Identifier: HP:0100248
Parent terms: is a Involuntary movements
